Organism: Homo sapiens
Source: miEAA, miRTarBase mature

microRNAs (7):
hsa-miR-362-5p, hsa-miR-4511, hsa-miR-500a-5p, hsa-miR-500b-5p, hsa-miR-548b-3p, hsa-miR-617, hsa-miR-6505-3p

microRNA set: GCM2
